# decreased circulating growth hormone level

Organism: Mus musculus
Source: Mouse Genome Informatics, Mammalian Phenotype annotations of single-gene genotypes

less than the expected blood concentration of the hormone that promotes body growth, fat mobilization, and inhibition of glucose utilization

Genes whose perturbation gives this phenotype (17):
- Lats1 (large tumor suppressor): Lats1<tm1Tx>/Lats1<tm1Tx> PMID:9988269
- Pax6 (paired box 6): Pax6<Sey-Neu>/Pax6<Sey-Neu> PMID:10451227
- Rims2 (regulating synaptic membrane exocytosis 2): Rims2<tm1Sse>/Rims2<tm1Sse> PMID:20674857
- Prop1 (paired like homeodomain factor 1): Prop1<df>/Prop1<df> PMID:7390396
- Socs2 (suppressor of cytokine signaling 2): Socs2<tm1Wehi>/Socs2<tm1Wehi> PMID:22562833
- Jund (jun D proto-oncogene, AP-1 transcription factor subunit): Jund<tm1Mya>/Jund<tm1Mya> PMID:10654608
- Fgf21 (fibroblast growth factor 21): Fgf21<tm1Fdl>/Fgf21<tm1Fdl> PMID:22374976
- Hmx2 (H6 homeobox 2): Hmx3/Hmx2<tm3Tlu>/Hmx3/Hmx2<tm3Tlu> PMID:15363417
- Hmx3 (H6 homeobox 3): Hmx3/Hmx2<tm3Tlu>/Hmx3/Hmx2<tm3Tlu> PMID:15363417
- Pcsk1 (proprotein convertase subtilisin/kexin type 1): Pcsk1<tm1Dfs>/Pcsk1<tm1Dfs> PMID:12145326
- Serp1 (stress-associated endoplasmic reticulum protein 1): Serp1<tm1Hori>/Serp1<tm1Hori> PMID:16705175
- Brs3 (bombesin-like receptor 3): Brs3<tm1Hoh>/Brs3<tm1Hoh> PMID:9367152
- Phf6 (PHD finger protein 6): Phf6<tm1.2Avo>/Y PMID:32994169
- Mboat4 (membrane bound O-acyltransferase domain containing 4): Mboat4<tm1Vlcg>/Mboat4<tm1Vlcg> PMID:20231469
- Igf1 (insulin-like growth factor 1): Igf1<tm2Ts>/Igf1<tm2Ts> PMID:8958230
- Drd2 (dopamine receptor D2): Drd2<tm1Ebo>/Drd2<tm1Ebo> PMID:9247268; Drd2<tm1Low>/Drd2<tm1Low> PMID:11897683
- Ghrhr (growth hormone releasing hormone receptor): Ghrhr<lit>/Ghrhr<lit> PMID:7679139

Identifier: MP:0005120
Synonyms: reduced circulating growth hormone level
Parent terms: is a decreased circulating pituitary hormone level; is a decreased growth hormone level
